nuclear membrane
Drosophila melanogaster, Gene Ontology annotations

Either of the lipid bilayers that surround the nucleus and form the nuclear envelope; excludes the intermembrane space.

Identifier: GO:0031965
Parent terms: is a organelle membrane; part of nuclear envelope
Child terms with annotated genes: nuclear inner membrane (15); nuclear outer membrane (5)
Aspect: cellular component
Evidence codes: EXP inferred from experiment; HDA high-throughput direct assay; IBA biological aspect of ancestor; IDA direct assay; IEA electronic annotation; ISS sequence or structural similarity

Genes annotated directly (42):
- PIG-S (Phosphatidylinositol glycan anchor biosynthesis class S): is active in, IDA PMID:33496978
- Gp210 (Glycoprotein 210 kDa): located in, EXP PMID:2517292; EXP PMID:3919018; IEA
- Ref1 (RNA and export factor binding protein 1): located in, IDA PMID:16598038
- GV1 (GV1): colocalizes with, IDA PMID:12859943
- bif (bifocal): is active in, IBA | located in, IEA
- PIG-T (Phosphatidylinositol glycan anchor biosynthesis class T): is active in, IDA PMID:33496978
- emb (embargoed): located in, EXP PMID:17032737; IDA PMID:18798690; IEA
- PIG-B (Phosphatidylinositol glycan anchor biosynthesis class B): located in, IDA PMID:30266758
- Nup98-96 (Nucleoporin 98-96kD): located in, EXP PMID:20144761; EXP PMID:25197089; IEA
- thoc5 (thoc5): located in, EXP PMID:28472469; IEA
- Ote (Otefin): located in, IDA PMID:18410727
- chb (chromosome bows): located in, IDA PMID:23520495
- e(y)2 (enhancer of yellow 2): located in, EXP PMID:18034162; EXP PMID:20048002; EXP PMID:27016737; IEA
- sbr (small bristles): located in, IDA PMID:16598038
- SREBP (Sterol regulatory element binding protein): located in, IDA PMID:9632664
- CG7655 (uncharacterized protein): is active in, IBA
- mbo (members only): located in, EXP PMID:10921908; EXP PMID:17032737; IEA
- RanGAP (Ran GTPase activating protein): located in, EXP PMID:17032737; EXP PMID:31626769; IEA
- klar (klarsicht): located in, EXP PMID:14617811; EXP PMID:15579692; EXP PMID:18820457; IEA
- CG30389 (uncharacterized protein): is active in, IBA | located in, IEA
- Nup154 (Nucleoporin 154kD): located in, EXP PMID:17277377; EXP PMID:17410542; EXP PMID:22718353; EXP PMID:9732281; 1 more
- CG4098 (uncharacterized protein): located in, ISS
- Dd (Dullard): located in, ISS
- GAA1 (Glycosylphosphatidylinositol anchor attachment 1): is active in, IDA PMID:33496978
- 14-3-3zeta (14-3-3zeta): located in, HDA PMID:24292889
- PCID2 (PCI domain-containing protein 2): located in, EXP PMID:33602059; IEA
- CG5199 (uncharacterized protein): colocalizes with, IDA PMID:16096059; IBA
- IntS1 (Integrator 1): located in, EXP PMID:23288851; IEA
- Tmem18 (Transmembrane protein 18): is active in, IBA | located in, ISS; IEA
- PIG-U (Phosphatidylinositol glycan anchor biosynthesis class U): is active in, IDA PMID:33496978
- bru1 (bruno 1): located in, IDA PMID:25532219
- Nup153 (Nucleoporin 153kD): located in, EXP PMID:16543150; EXP PMID:17682050; EXP PMID:18562695; IEA
- Nup214 (Nucleoporin 214kD): located in, EXP PMID:17032737; IEA
- CG7744 (uncharacterized protein): is active in, IBA
- vib (vibrator): located in, IDA PMID:16684816
- Msp300 (Muscle-specific protein 300 kDa): located in, EXP PMID:22927463; IEA
- toc (toucan): located in, IDA PMID:11783007
- Nup107 (Nucleoporin 107kD): located in, EXP PMID:26485283; IEA
- xmas (xmas): located in, EXP PMID:18034162; EXP PMID:27016737; EXP PMID:28472469; EXP PMID:33602059; 1 more
- TER94 (Transitional endoplasmic reticulum 94): located in, HDA PMID:24292889
- p23 (p23): located in, IDA PMID:21383842
- Mgtor (Megator): located in, EXP PMID:16543150; IDA PMID:22855526; IEA

Genes annotated directly: located in, IEA (7):
omd Cnep1r1 CG18789 sw Ndc1 Nup50 Nup35

Genes annotated directly: located in, ISS; IEA (4):
- IntS2 (Integrator 2)
- Nup75 (Nucleoporin 75kD)
- Nup93-1 (Nucleoporin 93kD-1)
- Cnep1r2 (CTD nuclear envelope phosphatase 1 regulatory subunit 2)

Further genes annotated to more specific terms (15):
- CG32795 (uncharacterized protein)
- Lam (Lamin)
- LBR (Lamin B receptor)
- CG8245 (uncharacterized protein)
- CG14006 (uncharacterized protein)
- Sirt1 (Sirtuin 1)
- Nemp (Nuclear envelope integral membrane protein)
- kud (kuduk)
- schlank (schlank)
- bocks (bocksbeutel)
- Axs (Abnormal X segregation)
- Tmem43 (Transmembrane protein 43)
- kuk (kugelkern)
- Ulp1 (Ulp1)
- MAN1 (MAN1)
